Organism: Homo sapiens
Source: DisGeNET, all sources
Class: Disease or Syndrome

Score below 0.1, mostly text-mined (6):
ADH1B, ALDH2, APOE, BTN2A1, ZNF77, APOA5

Disease: Hypo HDL cholesterolaemia
UMLS: C2609107
